GO term: histone H2B acetyltransferase activity
Species: Canis lupus familiaris
Database: Gene Ontology annotations
Description: Catalysis of the reaction: acetyl-CoA + histone H2B L-lysine = CoA + histone H2B N6-acetyl-L-lysine.
Identifier: GO:0044013
Synonyms: H2B histone acetylase activity; H2B histone acetyltransferase activity; H2B histone lysine N-acetyltransferase activity
Parent terms: is a histone acetyltransferase activity
Aspect: molecular function
Evidence codes: IEA electronic annotation

Genes annotated directly (2):
- ATF2 (activating transcription factor 2): enables, IEA
- EP300 (E1A binding protein p300): enables, IEA
